# polyhydramnios

Organism: Rattus norvegicus
Source: Alliance of Genome Resources disease annotations
Evidence codes: IEA electronic annotation

A placenta disease that is characterized by an excess of amniotic fluid in the amniotic sac.

Associated genes (1):
- Lnpep (leucyl and cystinyl aminopeptidase): marker via orthology, IEA based on LNPEP (Hsa)

Further genes annotated to more specific terms (1):
Strada

Identifier: DOID:8488
Synonyms: hydramnios
Parent terms: is a placenta disease
Child terms with annotated genes: polyhydramnios, megalencephaly, and symptomatic epilepsy (1)
